# PRKD2 (protein kinase D2)

Organism: Homo sapiens
Source: KEA3, PhosphoNetworks.rawKSI library
Content: substrates found on protein microarrays (PhosphoNetworks)

Substrates (21):
- SYNJ2 (synaptojanin 2)
- SLC25A14 (solute carrier family 25 member 14)
- SIRT5 (sirtuin 5)
- RPN1 (ribophorin I)
- RBM19 (RNA binding motif protein 19)
- ETFB (electron transfer flavoprotein subunit beta)
- PIK3C3 (phosphatidylinositol 3-kinase catalytic subunit type 3)
- R3HDM2 (R3H domain containing 2)
- NUP107 (nucleoporin 107)
- SMYD2 (SET and MYND domain containing 2)
- SMNDC1 (survival motor neuron domain containing 1)
- MTA1 (metastasis associated 1)
- HOXB13 (homeobox B13)
- EIF2S3 (eukaryotic translation initiation factor 2 subunit gamma)
- GLE1 (GLE1 RNA export mediator)
- ZNF519 (zinc finger protein 519)
- ZNF81 (zinc finger protein 81)
- GNA12 (G protein subunit alpha 12)
- ABI2 (abl interactor 2)
- NPRL2 (NPR2 like, GATOR1 complex subunit)
- KHDRBS2 (KH RNA binding domain containing, signal transduction associated 2)
